# MMACHC

Organism: Homo sapiens
Source: miEAA, NPInter mature

microRNAs (23):
- hsa-miR-3179
- hsa-miR-140-3p
- hsa-miR-1237-3p
- hsa-miR-324-3p
- hsa-miR-3147
- hsa-miR-328-3p
- hsa-miR-30b-3p
- hsa-miR-342-3p
- hsa-miR-3202
- hsa-miR-619-3p
- hsa-miR-500a-3p
- hsa-miR-942-5p
- hsa-miR-1296-5p
- hsa-miR-637
- hsa-miR-675-3p
- hsa-miR-1270
- hsa-miR-362-3p
- hsa-miR-3126-3p
- hsa-miR-3142
- hsa-miR-502-3p
- hsa-miR-526b-3p
- hsa-miR-3165
- hsa-miR-329-3p
